Cyanophora paradoxa: curated Gene Ontology annotations
Source: UniProt-GOA
Evidence codes: EXP inferred from experiment; IDA direct assay; ISS sequence or structural similarity

geranylgeranyl diphosphate biosynthetic process (biological process, GO:0033386)
- crtE (Geranylgeranyl diphosphate synthase): involved in, ISS

ferric iron binding (molecular function, GO:0008199)
- P48329 (Symerythrin): enables, IDA PMID:21872605; enables, IDA PMID:21596985

geranylgeranyl diphosphate synthase activity (molecular function, GO:0004311)
- crtE: enables, ISS

inorganic diphosphate phosphatase activity (molecular function, GO:0004427)
- P80887 (Inorganic pyrophosphatase): enables, EXP PMID:16313235

peptidoglycan glycosyltransferase activity (molecular function, GO:0008955)
- ftsW (Putative peptidoglycan glycosyltransferase FtsW): enables, ISS

cyanelle thylakoid membrane (cellular component, GO:0033115)
- secY (Protein translocase subunit SecY): located in, IDA PMID:18976493
